hsa-miR-645
Homo sapiens, Harmonizome dataset TargetScan Predicted Conserved microRNA Targets

microRNA 645. microRNAs (miRNAs) are short (20-24 nt) non-coding RNAs that are involved in post-transcriptional regulation of gene expression in multicellular organisms by affecting both the stability and translation of mRNAs. miRNAs are transcribed by RNA polymerase II as part of capped and polyadenylated primary transcripts (pri-miRNAs) that can be either protein-coding or non-coding. The primary transcript is cleaved by the Drosha ribonuclease III enzyme to produce an approximately 70-nt stem-loop precursor miRNA (pre-miRNA), which is further cleaved by the cytoplasmic Dicer ribonuclease to generate the mature miRNA and antisense miRNA star (miRNA*) products. The mature miRNA is incorporated into a RNA-induced silencing complex (RISC), which recognizes target mRNAs through imperfect base pairing with the miRNA and most commonly results in translational inhibition or destabilization of the target mRNA. The RefSeq represents the predicted microRNA stem-loop. [provided by RefSeq, Sep 2009] (NCBI Entrez Gene Database, 693230)

Link: http://www.targetscan.org/cgi-bin/targetscan/vert_70/targetscan.cgi?mirg=hsa-miR-645
Set type: microRNA
Association: target gene-microRNA associations predicted using conserved miRNA seed sequences
Measurement: association by computational motif search

Genes (106):
ALS2 UBA2 B3GALNT1 SMARCA1 PPIE ZFAND3 APPL2 STK40 GCA MB21D2 ZNF664 TNKS MEF2A WNK1 XPO1 NLRP1 PHYHIPL SLC8A1 KCNK2 RAB22A DENND5B HECW1 TBC1D20 PLEKHH1 IL4R
TMEM119 SPRY3 MIP DACH1 DPY19L3 DYRK1A PRDM16 SEZ6L QKI PUM1 FREM2 ARID3B SLC16A6 VAMP7 TSHR SOX11 CSRNP2 TOX4 GPR155 CUL2 TET3 RBFOX1 KMT2A ZNF24 SERP1
PTDSS1 PPARGC1B HCN3 SLC20A2 TMEM47 SLC25A43 TUB HIPK3 DCX CES3 LRRTM3 PPT2 SMYD4 EMP2 LPP OAZ2 ZSWIM6 KCNK10 FRMD5 ANK1 SMC1A TMOD2 ZFP91 ZBTB33 MCL1
RAB9B ANKRD6 SEMA3F RASGRP4 HBEGF WWC2 ATRN TGM2 NFIA GJC1 GALNT10 CA5B HOXC11 STAMBP COX15 ICA1L RAB3GAP2 PPM1E STRN FAM120C ZDHHC15 CENPB ANTXR2 SMAD3 TTC9
CBX5 CRTAP IGSF9B FOSB PAPPA ICMT
